Organism: Gallus gallus
Source: Gene Ontology annotations
Aspect: cellular component
Evidence codes: IEA electronic annotation

Genes annotated directly (2):
- RRM2: part of, IEA
- RRM1: part of, IEA

GO term: ribonucleoside-diphosphate reductase complex
An enzyme complex composed of 2-4 or more subunits, which usually contains nonheme iron and requires ATP for catalysis. Catalyzes the formation of 2'-deoxyribonucleoside diphosphate from ribonucleoside diphosphate, using either thioredoxin disulfide or glutaredoxin disulfide as an acceptor.
Identifier: GO:0005971
Synonyms: ribonucleotide reductase complex; RNR complex
Parent terms: is a oxidoreductase complex; part of cytosol
